Organism: Gallus gallus
Source: Gene Ontology annotations
Aspect: biological process
Evidence codes: IBA biological aspect of ancestor

Genes annotated directly (1):
- LOC101747367 (uricase-like): involved in, IBA

GO term: urate catabolic process
The chemical reactions and pathways resulting in the breakdown of urate, the anion of uric acid, 2,6,8-trioxypurine.
Identifier: GO:0019628
Synonyms: urate breakdown; urate catabolism; urate degradation; uric acid catabolic process
Parent terms: is a small molecule catabolic process; is a urate metabolic process; is a purine-containing compound catabolic process
